Organism: Homo sapiens
Source: Enrichr library Rare Diseases AutoRIF Gene Lists
Set type: genes associated with a disease
Resource: https://amp.pharm.mssm.edu/geneshot/

Genes (98):
C3, DSG3, CSTA, IL36G, ADA, CHAT, SPINK9, CHIA, KLK7, CDSN, KLK6, IL17C, VNN3P, ORAI1, PI3, NTS, ST14, ICAM1, MPLKIP, SPINK1, TLR3, KLK11, DSC1, KLK5, KLK1,
IL17A, OTC, ITCH, KRT10, CASP1, CCL20, CAST, CARD11, IL5, ICOS, CRP, KRT1, CLDN1, DSG1, PGM3, IL4R, MAL, TRPV1, ARC, ERCC3, MBTPS2, GRM5, TLR1, SMPD1, KYNU,
LORICRIN, OASL, IL18, ABCC2, GTF2H5, DEFB1, LAT, IL17F, EPCAM, CCL17, HSPB1, CSK, GAL, STAT5B, FLG, IL33, KLK14, KY, DEFB4A, TG, SPINK5, CD4, TRA2B, PGD, PTH,
CRLF2, NAPA, CXCL1, ELOVL3, HNRNPA1, KLK10, FURIN, TNF, BID, DOCK8, TGM3, DPT, HP, CXCL8, TYK2, BCR, STAT3, RNASE3, ERCC2, CTSG, HNRNPA2B1, DSC3, TSLP

Set: Ichthyosis linearis circumflexa
